Organism: Homo sapiens
Source: Enrichr library Rummagene transcription factors
Set type: gene sets mined from supplementary tables of open-access papers
Resource: https://rummagene.com/

Genes (1445):
ABCA1, ABCA7, ABCC5, ABCG1, ABHD17C, ABHD5, ABTB1, ACCS, ACKR3, ACOD1, ACOT9, ACP2, ACSL1, ACSL4, ACSL5, ACVR1B, ACVRL1, ADA, ADAM15, ADAM17, ADAMDEC1, ADAMTSL4, ADAP1, ADAR, ADCY10,
ADCY4, ADD3, ADGRE1, ADGRE2, ADGRE5, ADHFE1, ADM, ADORA2A, ADRB2, ADTRP, AFF3, AGAP3, AGBL5, AGK, AGO1, AGO4, AGRN, AGTPBP1, AGTRAP, AHCTF1, AHNAK, AIF1, AIM2, AKAP10, AKIRIN2,
AKT1, ALDH1A1, ALOX15B, ALPK1, AMOT, AMPD3, AMPH, AMY1A, AMY1B, AMY1C, AMY2A, AMY2B, ANG, ANGPT1, ANKRD13D, ANKRD22, ANKRD33, ANKRD44, ANKRD55, ANKZF1, ANXA11, ANXA2, ANXA2P2, ANXA3, ANXA5,
AP2A2, APBA3, APLP2, APOBEC3B, APOBEC3D, APOBEC3F, APOBEC3G, APOBEC3H, APOL1, APOL2, APOL3, APOL4, APOL6, AQP12A, AQP12B, AQP9, ARAP2, ARAP3, ARFIP1, ARHGAP12, ARHGAP21, ARHGAP31, ARHGAP9, ARID5A, ARID5B,
ARL5B, ARL8B, ARNT2, ARRDC4, ARSB, ARSG, ASAH2, ASAP2, ASF1B, ASGR1, ASGR2, ASPHD2, ASRGL1, ATF3, ATF5, ATG16L2, ATG2A, ATG7, ATL3, ATOX1, ATP13A3, ATP2C1, ATP5MC1, ATP6V1C1, ATP6V1H,
AVIL, AXIN2, AZIN1, B3GALNT1, B4GALT4, B4GALT5, BAIAP2, BATF, BATF2, BATF3, BAZ1A, BAZ2B, BCAR3, BCAT1, BCL2A1, BCL3, BCL6, BICD2, BID, BIN2, BIRC3, BIRC8, BLM, BLVRA, BMP6,
BNIPL, BRICD5, BTG3, BTN2A1, BTN2A2, BTN2A3P, C1QB, C1QC, C1QTNF1, C2, C2CD4B, C3, C3AR1, C5AR2, CA12, CA4, CA5B, CACNA1I, CACNA2D4, CALCOCO1, CALHM2, CAMK1, CAMK2G, CAMP, CAPG,
CAPN12, CAPN6, CARD9, CARS2, CASP1, CASP4, CASP5, CASP7, CASZ1, CAT, CBLN3, CBX7, CCBE1, CCDC112, CCDC146, CCDC93, CCL1, CCL15, CCL18, CCL19, CCL2, CCL20, CCL22, CCL23, CCL3,
CCL3L1, CCL3L3, CCL4, CCL4L1, CCL4L2, CCL7, CCL8, CCM2, CCM2L, CCNA1, CCNJL, CCNY, CCNYL1, CCNYL2, CCNYL3, CCPG1, CCR1, CCR2, CCR3, CCR7, CCRL2, CD163, CD19, CD1D, CD22,
CD248, CD27, CD274, CD276, CD300LB, CD302, CD36, CD38, CD4, CD40, CD40LG, CD44, CD52, CD53, CD63, CD68, CD80, CD82, CD83, CD9, CDA, CDC14B, CDC14C, CDC42, CDC42EP2,
CDC42EP5, CDCP1, CDIPT, CDK11A, CDK11B, CDK19, CDKL3, CDKN1A, CEACAM1, CEACAM5, CEACAM6, CEACAM7, CEBPA, CELF1, CELF2, CEMIP, CEP135, CEP63, CERT1, CES1, CES1P1, CFAP58, CFB, CFD, CFLAR,
CGAS, CH25H, CHI3L1, CHMP5, CHN2, CHST13, CHST7, CIDEB, CISH, CKAP4, CLDN23, CLEC10A, CLEC12A, CLEC4A, CLEC4D, CLEC4E, CLEC6A, CLEC7A, CLIC4, CLIP1, CMC2, CMPK2, CMTM2, CMTM4, CMTM8,
CMTR1, CNIH4, CNPY3, COL13A1, COL18A1, COP1, COQ10A, COQ8A, COTL1, COX17, CPED1, CPM, CPVL, CR1, CR1L, CREB5, CRISPLD2, CRLF2, CRTAP, CRYL1, CSAD, CSF1R, CSF2RB, CSF3, CSF3R,
CSRNP1, CST3, CSTB, CTDSP1, CTDSP2, CTNNBIP1, CTSH, CTSK, CTSL, CTSV, CX3CR1, CXCL1, CXCL10, CXCL13, CXCL2, CXCL3, CXCL5, CXCL6, CXCL9, CXCR2, CXCR6, CYB5A, CYB5R2, CYBA, CYBRD1,
CYLD, CYP27A1, CYP27B1, CYP2J2, CYP2S1, CYP4F3, CYSTM1, CYTH2, DAPP1, DBP, DCUN1D3, DCUN1D4, DDX60, DEF8, DEFB1, DENND3, DESI1, DGAT1, DGKD, DHDDS, DHRS9, DHX58, DIAPH2, DLEC1, DLG4,
DLL1, DMXL2, DNAAF1, DNAAF11, DNAJA1, DNAJB9, DNHD1, DNPH1, DOCK4, DOCK5, DOK2, DOK3, DPEP2, DPEP3, DPH3, DPH3P1, DRAM1, DRC2, DSE, DSTYK, DTNBP1, DTX2, DTX3L, DUSP10, DUSP16,
DUSP5, DYNLT1, EAF1, EBI3, ECE1, ECM1, EDN1, EDNRB, EEPD1, EGLN1, EGR1, EGR2, EHD1, EHD4, EIF2AK2, EIF3L, ELF2, ELL2, ELL3, ELMOD3, ELOVL7, EMC2, EMP1, ENDOD1, ENPP2,
ENSA, EPG5, EPHA1, EPHB1, EPOP, EPSTI1, ERP27, ETS2, ETV2, ETV5, EXO5, EXTL3, EZH2, F13A1, F2RL1, FABP4, FADS1, FAM13A, FAM170B, FAM174A, FAM177A1, FAM20A, FAM20C, FAM216A, FAM43A,
FAM78A, FAM89A, FAP, FAR2, FAS, FASLG, FBN2, FBP1, FBXL13, FBXO6, FCER1A, FCER1G, FCGR1A, FCGR1BP, FCGRT, FCHO1, FCHSD2, FCMR, FCN1, FCN2, FCRL6, FERMT2, FEZ1, FFAR2, FFAR3,
FGD4, FGF9, FGGY, FGL2, FGR, FHDC1, FJX1, FLOT1, FMNL2, FMNL3, FNDC3B, FNIP2, FOLR2, FOLR3, FOS, FOSL2, FOXN3, FPR2, FPR3, FRAT1, FRAT2, FRMD3, FSCN1, FSD1, FTH1,
FUCA1, FURIN, FUT4, G0S2, GADD45B, GAS2L3, GAS6, GASK1B, GBA1, GBP1, GBP2, GBP3, GBP5, GCA, GCH1, GDPD3, GGA2, GJB2, GLIPR1, GLMP, GNA15, GNG10, GNPDA1, GPBAR1, GPD2,
GPR137B, GPR141, GPR160, GPR162, GPR34, GPR42, GPR84, GPX3, GRAMD1A, GRAMD2B, GRINA, GSDME, GSTO1, GZMB, GZMH, H2AC18, H2AC19, H2AC21, H2AC4, H2AC8, HAL, HAMP, HAPLN3, HCAR2, HCAR3,
HCK, HCN4, HCST, HDGF, HELB, HELZ2, HERC6, HESX1, HEY1, HHEX, HIF1A, HILPDA, HINT3, HIPK3, HIVEP1, HLA-DMA, HLA-DMB, HM13, HMGB2, HNMT, HNRNPH2, HOMER3, HPCAL1, HPN, HPSE,
HSD11B1, HSDL2, HSPA13, HSPBAP1, ICAM1, ID2, ID3, IDH1, IDO1, IDO2, IER3, IER5, IFFO1, IFI27, IFI27L1, IFI27L2, IFI30, IFI35, IFI44, IFI44L, IFIH1, IFIT1, IFIT1B, IFIT2, IFIT3,
IFITM1, IFITM2, IFITM3, IFNG, IGFBP7, IGSF6, IKBIP, IKBKE, IL10, IL15, IL15RA, IL18BP, IL1A, IL1B, IL1RN, IL27, IL2RA, IL36G, IL4I1, IL4R, IL6, IL6R, IMPA2, INKA1, INKA2,
INPP5A, INPP5D, INSIG2, IPO11, IPO4, IQCN, IRAG1, IRAG2, IRAK2, IRAK3, IRF1, IRF2, IRF7, IRF9, ISG15, ISG20, ITGB5, ITGB8, ITPK1, JAG1, JAK2, JAML, JARID2, JUN, JUNB,
KCNH4, KCNJ2, KCNN4, KCTD12, KDM4B, KIAA0232, KIAA0930, KIF27, KIF3B, KIT, KLF10, KLF3, KLF4, KLF5, KLHL14, KLHL3, KMT5A, KREMEN1, KRT72, KRT73, KYNU, LACTB, LAD1, LAG3, LAIR1,
LAIR2, LAMB3, LAMP3, LAMP5, LAP3, LAT2, LBR, LCN2, LDLRAD3, LGALS1, LGALS3, LGALS3BP, LGALS8, LGALS9, LGALS9B, LGALS9C, LGALSL, LHFPL2, LILRA1, LILRA2, LILRA3, LILRA4, LILRA5, LILRA6, LILRB1,
LILRB2, LILRB5, LIME1, LIMK2, LIMS1, LIN7A, LMNB1, LONRF1, LPAR6, LPL, LRCH4, LRRC25, LRRC32, LRRC75A, LRRN3, LSS, LST1, LTA4H, LUZP1, LY6E, LY86, LY9, LYN, LYRM1, LYSMD2,
LYVE1, LYZ, MAD2L1BP, MAD2L2, MAF, MAFF, MAML2, MAML3, MAMLD1, MAN2A2, MANSC1, MAOA, MAP1LC3A, MAP2K4, MAP3K2, MAP3K3, MAP3K4, MAP3K8, MAPK8IP3, MARCKS, MARCO, MB21D2, MCEMP1, MCL1, MCOLN2,
MCTP1, MDK, MECP2, MED28, MEF2C, MEF2D, MEFV, MEGF6, MEGF9, MEI1, MET, METRNL, METTL1, MFNG, MFSD2A, MGLL, MGST2, MIA3, MICA, MICB, MLKL, MLLT6, MME, MMP19, MMP25,
MMP28, MMP7, MN1, MNDA, MOB1A, MOB3C, MOV10, MPEG1, MPPE1, MR1, MRPL44, MRPS34, MS4A4A, MS4A4E, MS4A6A, MS4A6E, MSANTD3, MSC, MSL1, MSL3, MSR1, MT1X, MT2A, MTARC1, MTCL2,
MTF1, MTHFD1L, MTHFD2, MTMR10, MTURN, MUC1, MVB12B, MVP, MX1, MX2, MYADM, MYBPH, MYH10, MYLIP, MYO1F, MYO1G, MYO9B, MYOF, MYOM1, N4BP1, NAAA, NAB1, NABP1, NAMPT, NAV3,
NBN, NCAPD3, NCOA7, NDN, NDP, NDUFB1, NECAB2, NECTIN2, NEU1, NEURL3, NEXN, NFATC3, NFE2, NFE2L3, NFKB1, NFKB2, NFKBIA, NFKBIB, NFKBIE, NFKBIZ, NFXL1, NHS, NHSL2, NIBAN2, NIN,
NINJ1, NKIRAS1, NLRC5, NLRP1, NLRP12, NLRX1, NMI, NOCT, NPC1, NPEPL1, NR1H3, NR3C1, NRAS, NRCAM, NRG1, NRIP3, NRP1, NSG1, NSMAF, NSMF, NSUN5, NSUN5P2, NSUN7, NT5C3A, NUB1,
NUDT1, NUP214, NXT2, OAS1, OAS2, OAS3, OASL, ODAD3, OGFR, OGFRL1, OLFML2B, OLIG2, OPRL1, OR2AG1, OR2AG2, ORM1, ORM2, OSM, P2RX1, P2RX4, P2RX7, P2RY14, P2RY2, PADI4, PAG1,
PAK1, PAK2, PALLD, PANK4, PANX1, PANX2, PAPSS2, PAQR7, PARP10, PARP11, PARP12, PARP14, PARP3, PARP9, PARVB, PARVG, PCGF5, PDCD1LG2, PDE4B, PDGFC, PDGFRL, PDIA4, PDK4, PDPN, PDSS1,
PECAM1, PELI2, PFKFB2, PFKFB3, PFKP, PGAP1, PGLYRP1, PHF11, PHF20L1, PHKA2, PHLDA1, PI4K2B, PID1, PIK3AP1, PILRB, PIM1, PIM2, PIM3, PINK1, PISD, PLA2G15, PLA2G4C, PLA2G7, PLAC8, PLAGL2,
PLAU, PLAUR, PLCB1, PLCB2, PLCXD1, PLD1, PLEK, PLEKHF2, PLEKHG3, PLEKHM3, PLGRKT, PLIN4, PLK3, PLOD1, PLOD2, PLP2, PLPP1, PLPP3, PLPPR2, PLSCR1, PLXDC2, PLXNA1, PMAIP1, PML, PNKD,
PNPLA1, PNPLA7, PNPT1, PNRC1, POU2F2, PPA1, PPIF, PPM1B, PPM1K, PPM1M, PPP1R12B, PPP1R15A, PPP1R17, PRADC1, PRKAG2, PRKCA, PRKCB, PRKCZ, PRKDC, PRSS23, PSEN1, PSEN2, PSG1, PSG3, PSG4,
PSG6, PSG7, PSG8, PSG9, PSMA1, PSMA3, PSMA6, PSMB8, PSMB9, PSME2, PSTPIP2, PTAFR, PTGER2, PTGER4, PTGES, PTGIR, PTGR1, PTGS2, PTOV1, PTPN1, PTPN2, PTPRJ, PTPRO, PUS1, PXMP4,
PXN, PYCARD, PYHIN1, PYROXD2, QSER1, QTGAL, RAB11FIP1, RAB11FIP4, RAB13, RAB20, RAB34, RAB37, RAB4A, RALB, RALGDS, RAP1GAP2, RAP2C, RAPH1, RASGRP2, RASSF1, RASSF4, RBM47, RBP7, RCBTB2, RCN3,
RDX, RELA, RELB, REM2, REPS2, RETN, RFLNB, RFTN1, RFX5, RFX7, RGL1, RGL2, RGMA, RGS1, RGS12, RGS14, RGS2, RHBDF2, RHOB, RHOU, RIGI, RILPL2, RIN2, RIN3, RIPK2,
RNASE1, RNASE4, RNASE6, RNF13, RNF135, RNF141, RNF144B, RNF166, RNF19B, RNF213, RNF44, RPGRIP1, RPS7, RRAGC, RRAS, RRP12, RSAD2, RTN1, RTN2, RTP4, RUNX2, RXRA, S100A10, S100A4, S100Z,
S1PR4, SAMD9L, SAMSN1, SAR1B, SASH1, SAT1, SAXO6, SBNO2, SCARF1, SCFD2, SCPEP1, SDC2, SDC4, SDS, SEC14L1, SEC22B, SEC24A, SELPLG, SEMA3C, SEMA4A, SEMA4B, SEMA6A, SERPINA1, SERPINB1, SERPINB2,
SERPINB9, SERPING1, SESN1, SFXN5, SGPP2, SH3BP5L, SH3PXD2B, SIGIRR, SIGLEC1, SIGLEC10, SIGLEC11, SIGLEC14, SIGLEC16, SIGLEC24P, SIGLEC5, SIGLECL1, SIN3B, SIRPA, SIRPB1, SIRPD, SIRPG, SKAP2, SKIL, SLAMF1, SLAMF7,
SLAMF8, SLC11A1, SLC11A2, SLC12A8, SLC15A3, SLC16A10, SLC16A5, SLC16A6, SLC19A1, SLC1A3, SLC23A1, SLC23A2, SLC24A1, SLC24A4, SLC25A13, SLC25A24, SLC25A29, SLC25A43, SLC27A1, SLC2A6, SLC30A1, SLC30A6, SLC31A2, SLC35F2, SLC38A10,
SLC39A1, SLC39A11, SLC39A8, SLC3A2, SLC40A1, SLC41A2, SLC43A3, SLC44A1, SLC45A4, SLC46A2, SLC68A1, SLC7A5, SLC7A7, SLC7A8, SLC9A8, SLCO3A1, SLCO4A1, SLF2, SLPI, SMCO4, SMG9, SMPD1, SMPDL3A, SNTB1, SNX10,
SOCS1, SOCS2, SOCS3, SOD2, SORBS3, SORL1, SP100, SP110, SP140, SP140L, SPC24, SPHK1, SPIDR, SPINT2, SPNS3, SPP1, SPPL2A, SPRED1, SPRED2, SPSB1, SPTLC1, SPTSSA, SQOR, SRBD1, SRC,
SRPK2, SSBP2, ST3GAL2, ST6GALNAC2, ST8SIA4, STAB1, STAG3, STARD3NL, STARD8, STAT1, STAT2, STAT3, STEAP3, STEAP4, STK3, STK38L, STOM, STX11, SUCNR1, SULF2, SULT1A1, SULT1A2, SULT1A3, SULT1A4, SULT1B1,
SUSD1, SUSD6, SVIL, SYNE3, SYTL1, SYTL3, SZRD1, TACC3, TAF4B, TAGAP, TALDO1, TANK, TAP1, TAP2, TAPBP, TARBP1, TBC1D10C, TBC1D16, TBC1D9, TBK1, TBL2, TBXAS1, TCEAL9, TCFL5, TDRD7,
TFEC, TFRC, TGFBI, TGM1, TGM2, THBD, THBS1, TICAM1, TIFA, TIMMDC1, TK2, TKT, TKTL1, TLE3, TLNRD1, TLR2, TLR5, TM4SF1, TM6SF1, TM9SF4, TMCC1, TMCC3, TMEM165, TMEM185B, TMEM26,
TMEM268, TMEM38B, TMEM45B, TMEM71, TMEM91, TMX4, TNF, TNFAIP2, TNFAIP3, TNFAIP6, TNFRSF10A, TNFRSF10B, TNFRSF10C, TNFRSF10D, TNFRSF12A, TNFRSF18, TNFRSF1B, TNFRSF21, TNFRSF4, TNFRSF9, TNFSF10, TNFSF13B, TNFSF4, TNIP1, TNIP2,
TNIP3, TNS3, TOM1, TOP1MT, TOR1B, TP53INP1, TPM2, TPST1, TRAF1, TRAF2, TRAF3, TRAF3IP2, TRAF3IP3, TRAFD1, TRAPPC14, TREM1, TRIM21, TRIM25, TRIM6, TRIM69, TRIP10, TRPM2, TRPM6, TSC22D1, TSC22D3,
TSEN54, TSPAN13, TSPAN14, TSPAN32, TSPAN33, TST, TTC21A, TTLL3, TUBA1C, TUBA4A, TUBB, TUBB6, TXN, TXNDC12, TYMP, UBD, UBE2E1, UBE2L6, UBE2R2, UBE2Z, UBR1, UBR3, UBXN11, UGCG, UGP2,
ULK1, UNC93B1, UPB1, UPP1, USP10, USP18, USP41P, USP46, UVRAG, VAMP5, VAPA, VAV1, VCAN, VCL, VILL, VIM, VIPR1, VMO1, VOPP1, VPS37C, VPS8, VPS9D1, VSIG4, VWA5A, WARS1,
WASH2P, WASH3P, WASH4P, WASH6P, WASHC1, WDFY1, WDFY3, WDR26, WLS, WNT5B, WSB1, WTAP, XAF1, XIAP, XPO6, XRN1, XXYLT1, YPEL3, YTHDC1, ZBP1, ZBTB17, ZBTB35, ZBTB46, ZC3H12A, ZC3H12C,
ZC3HAV1, ZCCHC2, ZEB2, ZFYVE26, ZMIZ1, ZMIZ2, ZNF185, ZNF219, ZNF24, ZNF438, ZNF467, ZNF503, ZNF516, ZNF683, ZNF746, ZNFX1, ZNRF2, ZSWIM4, ZYG11B, ZYX

Gene set: PMC4026482-pone.0097702.s010.xlsx-LPS 1 8FC 24hour-Symbol IRF6
Study: PMC4026482
